# GOMF_NUCLEOTIDYLTRANSFERASE_ACTIVITY

Organism: Homo sapiens
Source: MSigDB 2026.2.Hs, GO molecular function

nucleotidyltransferase activity

Members (120):
ABL1, ADCY7, CDS1, CDS2, CGAS, CHRAC1, CMAS, COASY, CRCP, CRPPA, CTU1, CTU2, DKC1, DNTT, FHIT, FICD, FLAD1, FPGT, GALT, GARS1, GDPGP1, GMPPB, GPHN, KARS1, MED20,
MED21, MOCS3, MTPAP, NMNAT1, NMNAT2, NMNAT3, NUDT5, NYNRIN, OAS1, OAS2, OAS3, OASL, PAPOLA, PAPOLB, PAPOLG, PAPSS1, PAPSS2, PCYT1A, PCYT1B, PCYT2, PNPT1, POLA1, POLB, POLD1, POLD3,
POLD4, POLE, POLE2, POLE3, POLE4, POLG, POLG2, POLH, POLI, POLK, POLL, POLM, POLN, POLQ, POLR1A, POLR1B, POLR1C, POLR1D, POLR1H, POLR2A, POLR2B, POLR2C, POLR2E, POLR2F, POLR2H,
POLR2I, POLR2J, POLR2J2, POLR2J3, POLR2K, POLR2L, POLR3A, POLR3B, POLR3C, POLR3F, POLR3G, POLR3H, POLR3K, POLRMT, PRIM1, PRIM2, PRIMPOL, PTGES3, REV1, REV3L, RNGTT, RTCB, SELENOO, TAMM41, TENT2,
TENT4A, TENT4B, TENT5A, TENT5B, TENT5C, TENT5D, TEP1, TERF1, TERF2, TERT, THG1L, TRNT1, TSLIG1, TUT1, TUT4, TUT7, UAP1, UAP1L1, UGP2, YRDC

Exact source: GO:0016779
